Gene group: Meiotic cohesin complex solo-sunn variant (COHSN-SOLO-SUNN)
Species: Drosophila melanogaster
Database: FlyBase gene groups
Identifier: FBgg0001799
Parent terms: subgroup of Smc complexes (SMC-C)

Members (4):
- SMC3 (Structural maintenance of chromosomes 3)
- SMC1 (Structural maintenance of chromosomes 1)
- solo (sisters on the loose)
- sunn (sisters unbound)
